# abnormal tumor incidence

Organism: Mus musculus (genes given as human orthologs)
Source: Harmonizome dataset MPO Gene-Phenotype Associations
Set type: phenotype
Association: gene-phenotype associations from phenotyping studies of knockout mice
Measurement: association by various assays depending on phenotype

deviation from the expected number of abnormal growths in a specific population (Mammalian Phenotype Ontology, MP_0002019)

Genes (446):
NIT1, MAD2L1, SPRY2, ROBO1, IL12A, TLR4, POLE, MOS, E2F1, AURKA, ERCC6, TLR3, NF2, NR1H4, BRAF, ASIP, FSHR, MSH3, VHL, A4GNT, CAV1, GRM1, TNFSF10, DMTF1, MYH14,
MTSS1, BHLHA15, MYC, NCOA3, PTCH1, NKX3-1, CD34, FLT3, HIVEP3, CABLES1, RGPD1, TP73, GNMT, IL12RB2, PTEN, ATP2A2, PRKAR1A, BUB1, CDC25A, PCYT1B, CTNNB1, ENTPD5, SF1, PPARD, UACA,
CYP1A2, TPX2, CHD2, ARL6IP5, CYGB, H2AX, ERCC8, FOXO3, BUB1B, MCM4, ATAD5, ACTB, MAPKAPK5, ETV6, AIRE, STK3, CD151, IKZF3, PTP4A3, MTF1, EPM2A, APEX1, MC4R, TNFRSF13B, NQO2,
TP63, ERRFI1, TGFBR2, PTPRT, MMP1, RASSF1, RECQL4, TRIM24, ESR2, CEACAM1, ZFHX3, NDRG1, MYD88, FPR2, TLR2, PINX1, NFE2, EAF2, PER2, ASXL1, RAD50, SCRIB, SKI, MCM2, CDKN2A,
CERS2, DKC1, UIMC1, DOK3, CCL13, RET, TRPV1, ALOX15, MSH2, RALGDS, MMP11, PTGER2, PRL, NLRP6, PCSK6, FLCN, SGO1, LMO7, PRDX1, APC, TNFRSF1A, POMC, PPARGC1A, CEBPB, PRLR,
FAH, BLNK, ACOX1, TET2, PLCL1, PRDM2, MZF1, DOK1, IL10, SUV39H1, ACADVL, AR, POLH, HELQ, FLI1, JAK2, INHA, TUSC2, EXO1, PSMB9, AHR, MCM9, KRT14, IRF8, NFE2L2,
TSPAN33, NME1, MUC2, TSC1, FHIT, PRKDC, SAV1, FAS, AMBN, CHORDC1, IFNAR2, HACE1, NBN, RINT1, DCLRE1A, TFF1, CEBPA, SPART, SFN, FEN1, TRIM27, ATM, MMP19, IKZF1, MIF,
DNAI7, ESPL1, PGR, B3GNT6, NUAK2, TES, HCST, ABCB4, FANCD2, SMAD9, AFP, SSBP2, BMF, RALGAPA2, CXCR6, CDKN2C, HCK, XRCC6, MEN1, LIG1, TP53, ING1, CDKN2B, CCNG1, PML,
KITLG, PLK1, PRF1, RB1, TCF3, EEF1E1, RPA1, DNMT1, TRIM62, CD226, CHEK2, IFNG, GLIPR1, GTF2IRD1, DCC, FGF22, COP1, NUDT1, WRN, PLK3, PTPRJ, ATR, AHRR, BAD, SMURF2,
EXT1, SUV39H2, FANCM, MMP8, SIPA1, TERC, HPRT1, ACVR1, NEIL1, TTC7A, MXI1, ERCC2, MCM8, CYP2E1, CAT, BHMT, THBS2, CDK11A, ACP3, PIK3CA, SMARCB1, MMP9, NCOA5, PRKCH, PKD1,
WIF1, KRT10, RHOB, GNAI2, INPP5D, ARID4A, PTGS2, MGMT, GAST, NF1, IER3, IP6K2, USP44, GON4L, PPP2R1A, TNK1, CYP1B1, IL6, RIGI, MAPK8, POLG, TREX2, S100A4, HIPK1, LATS1,
TGFBI, PVR, IL12B, XPC, RC3H1, HTATIP2, EGR1, ATP11C, IQGAP2, CHUK, SMARCA4, GSTP1, FASLG, ATG4C, NQO1, FZR1, CHFR, SPTBN1, SMAD3, IFNAR1, STAG1, FOXM1, BLM, CDX2, PPARG,
CACFD1, DEK, SIRT2, CDKN1A, TXNIP, HRAS, NEU3, CBX7, GADD45A, ATP2C1, IL6ST, PRKCA, RBBP8, TSC2, PTGER1, TGFB1, CDC20, PAQR3, CDK5RAP2, LIG4, SAMD9L, MTUS1, ESAM, MSH6, SKIL,
KMT2A, FBXO4, NR0B1, LRIG2, MDM2, MET, NOTCH1, BTG3, MPG, MAP3K6, TP53BP1, ANXA7, SPN, HMGA1, PTGER4, SLC29A3, UNG, TP53INP1, PLA2G4A, PDCD4, COPS6, CCNDBP1, HINT1, BRCA1, PMS2,
RNF8, AURKB, TMPRSS11D, AGTR2, DDB2, MMP7, PLCE1, TNF, FOLR1, CDKN1B, KRT9, ITGB1, TREM1, LYST, NLRP12, IGHM, GPRC5A, MGAT3, MAP3K8, PLCD1, BECN1, SRPX, SOCS1, FOXN1, DND1,
HMGN1, CD47, ZEB1, IL22, IRF1, EIF2S2, KRAS, CUL9, CXCR3, BRCA2, TNFRSF1B, SPI1, CYLD, BUB3, TP53BP2, AMHR2, KIT, RASSF5, MAD1L1, XPA, SOD2, IL6R, EPHX1, MLH1, SELL,
HR, SOAT1, HIC1, STK11, OGG1, BIN3, RAE1, THRB, TOM1L2, MUS81, CYTIP, SMAD4, ING2, CTSG, DGKD, AIP, SPP1, KLF10, SMAP1, STK4, F3, SLC7A11, SMG1, RUNX1, POLD1,
LZTS1, DRD2, EPHA2, TIAM1, IL22RA2, IL1R1, DOK2, MIR122, GPX7, TCF7, DPH1, PAX6, DNA2, NKX2-8, WWOX, TERT, BCL2, LTBP4, CREBBP, MSMB, IL23A

Link: http://www.informatics.jax.org/searches/Phat.cgi?id=MP:0002019
